# hyperthyroidism

Organism: Homo sapiens
Source: Harmonizome dataset DISEASES Text-mining Gene-Disease Association Evidence Scores
Set type: disease
Association: gene-disease associations from automated text-mining of biomedical literature
Measurement: association by text-mining

A thyroid gland disease that involves an over production of thyroid hormone. (Human Disease Ontology, DOID_7998)

Genes (466):
TSHR, TG, TRH, TPO, SERPINA7, CTLA4, THRB, HLA-DRB1, PTPN22, INS, PTH, ALPP, BGLAP, ALPG, ALPL, TXNRD2, SHBG, HLA-C, DNAH8, SST, TSHB, IGF1, CD40, CASQ1, SEM1,
PRL, DIO2, CD4, FCRL3, SLC5A5, HLA-A, POMC, ICAM1, CASQ2, CALCA, MPO, PTPN12, THRA, ALB, PTPRD, FLNB, SLC5A8, HLA-DQA1, DIO1, GPX5, GPX4, IL2RA, GPX1, GPR174, GAD2,
SOD2, LEP, TTR, IL2, SCGB3A2, PLN, IFNA1, PTPN11, GHRH, CD79A, GCG, LHCGR, SLC26A4, CAT, CXCL10, FASLG, HLA-DPB1, IGF1R, IL1A, MGP, ADCY2, IL1B, GHRL, THRSP, IL6,
CA1, PRTN3, COL13A1, CDC42EP1, SYDE2, DIO3, TNF, HLA-DRB3, SERINC5, REN, SDF4, SERPINA6, GAST, IFIH1, G6PD, ACE, IL4, HLA-DRB4, CD19, AIRE, HLA-DQA2, CS, HK1, GH1, KCNA5,
PTPN3, GNAS, B3GNT1, LHPP, CD5, KCNE3, GSR, GNRH1, SRL, FOXP3, UCP3, JSRP1, APOB, PAX8, FOXE1, LPL, NPPA, LPO, IFNA2, VDR, GOT2, LNP1, HLA-DQB3, GOT1, VCAM1,
NUDT10, MYBPC1, DECR1, EFL1, ZFAT, VWF, IGFBP3, CRP, NT5E, BPI, ACP3, CXCL9, ACYP1, TRHDE, SUMO4, HBA2, PPARG, IL12B, GNL1, SELE, VILL, ATP2A2, CXCR3, INE1, TRIM45,
CD80, GMFB, CD226, HLA-B, SELL, GPHRB, GPHRA, FOS, CACNA1S, SPAG7, DNPEP, BACH2, SCN4A, SLC16A2, PFKM, CBLIF, ADAT2, PYGB, ATP1B4, PYGL, HCN2, DBH, TYRL, F8, CXCL11,
TDG, DBR1, LMOD2, PDCL3, SELENOS, WDR11, CYP27B1, RETN, LHX3, AGRP, PRDM11, PYGM, HSPA1L, ACYP2, IL21, KCNJ12, RNASET2, CYP20A1, C4A, RSBN1, LPA, LMOD1, RTRAF, F2, INSR,
TEKT1, ZNF157, NMB, ADAD1, IGFBP5, RAB3D, FTL, ATP2A1, B3GAT1, FBXO15, PRORP, CD276, CRH, NETO1, DISP3, PHTF1, TRIM37, CAPSL, F3, AMY2B, HLA-DQB1, MBIP, CP, HAS2, BPGM,
FTH1, PGAM2, SLC39A10, CD40LG, CPB2, CD69, SNX2, IFNA21, CLEC16A, TRHR, PIK3C2A, HSD3B1, KCNJ2, IGKV1D-42, RET, USP33, PDK2, FCRLA, MMP11, HLA-DRB5, PKLR, NPS, IFNA17, ITPK1, ADRB2,
MCM7, CASR, PSMA6, OAT, NPY, XKR4, MB, WSB1, COG2, ITPR3, LTA, IFNB1, SSTR2, PLA2G1B, SLC25A20, ARID5B, SSTR5, IL18, ADA, PGAM1, LXN, PDCD1, SLC35A2, PTPN21, PTPN4,
NFKB1, TAB2, APOA2, IL1RN, PTPRC, HLA-DMA, BDH2, CD86, CD59, CERS5, LILRP1, NPBWR1, PCK2, CST3, NHLH2, MXD3, PLD4, PPARA, AVP, SLC6A7, PKM, CD34, KCNJ14, IGFBP1, SPPL2A,
BMP8A, ABCF1, HBA1, IL16, AMD1, ITM2A, CBX4, TRAC, HLA-DPB2, PSMB3, AZU1, SORBS1, STAT4, NCAM1, GGT1, GC, LTF, CAPZB, FCRL5, GSX1, FKBP1B, SERPINE1, SPART, CHRNA9, ICA1,
LAD1, DYNLT1, BCHE, AGT, SLC27A1, SCARA5, DERL3, ACHE, CD58, CD83, LIPE, CDK16, C1QTNF6, MICA, TNFRSF11B, INHBC, BANK1, IGLV7-43, CYP7A1, PTPRN, TXN, AMY2A, UCP1, KCNE4, SLC7A8,
PRSS3, CHST7, UXT, GPR39, B2M, ACTG1, H2BC6, H2BC10, H2BC8, FRRS1L, PARN, BTNL2, ABR, MINK1, IL12A, TTN, ALPI, ICAM2, AKT1, TH, SMUG1, LHFPL6, NELFCD, ANKRD55, NDUFA5,
KCNA2, IL10, HECA, UEVLD, USP11, NGDN, ODC1, APOA1, FSHR, SEL1L, ENO3, IYD, ATP1B2, TF, CCAR1, GSTA3, KMT5B, FN1, GSTA2, ID1, ACTB, GSTA4, UBASH3A, KCNE5, INSL5,
KCNB1, GSTA1, NTS, IGSF1, ITIH1, CYP21A2, LRRN1, KCND2, SOD3, PRRC2A, HAT1, PTN, KCNAB2, TOX, GHSR, TCHH, ABCA1, MCM8, HLA-G, CADM1, HSPB7, USP8, EBF3, GPANK1, PIDD1,
CLTA, SMARCD3, LAIR2, PDE2A, ITIH2, TFPI, IL13, ARAP1, ITGAM, PER2, HLA-E, HLX, SMOC2, UACA, ABCB6, MUC15, CEP43, ST6GAL1, COG6, TGM2, PSG5, IFT80, NLRP1, ITGAL, ICAM3,
KALRN, CASS4, TFRC, C9, ITGA4, SSX2IP, CD8A, TNFRSF1A, GNAI3, ESR2, CD5L, ZCCHC7, EBF1, PTPN2, ITIH3, LGALS3
